Organism: Macaca mulatta
Source: Gene Ontology annotations
Aspect: biological process
Evidence codes: IBA biological aspect of ancestor; IEA electronic annotation; ISS sequence or structural similarity

Genes annotated directly (1):
- ATP6AP1 (ATPase H+ transporting accessory protein 1): involved in, ISS (happens during ruffle organization)

Genes annotated directly: involved in, IEA (21):
ARF6, CMTM6, DNAJC13, DYNC1LI1, EHD1, ENTR1, RAB11A, RAB11B, RAB14, RAB17, SEC16A, SEC23A, SNF8, SNX4, STX16, VPS26A, VPS26C, VPS29, VPS39, VPS53, VTI1A

Genes annotated directly: involved in, IEA; IBA (6):
CCDC93 RAB13 SNX17 VPS35L VPS50 VPS52

Genes annotated directly: involved in, IBA; IEA (16):
- DENND1B (DENN domain containing 1B)
- ANKRD50 (ankyrin repeat domain containing 50)
- EHD4 (EH domain containing 4)
- ANKRD27 (ankyrin repeat domain 27)
- EHD3 (EH domain containing 3)
- DENND1A (DENN domain containing 1A)
- SNX27 (sorting nexin 27)
- ARL4C (ADP ribosylation factor like GTPase 4C)
- LMTK2 (lemur tyrosine kinase 2)
- PTPN23 (protein tyrosine phosphatase non-receptor type 23)
- CCDC22 (coiled-coil domain containing 22)
- EHD2 (EH domain containing 2)
- VAMP4 (vesicle associated membrane protein 4)
- RAB11FIP3 (RAB11 family interacting protein 3)
- MICALL1 (MICAL like 1)
- VPS51 (VPS51 subunit of GARP complex)

Genes annotated directly: involved in, IBA (19):
DENND1C, EHBP1, EHBP1L1, HGS, RAB10, RAB11FIP4, RAB12, RAB27A, RAB35, RAB8A, RAB8B, SNX12, SNX3, SNX30, SNX31, SNX7, VPS54, WASHC1, WIPF3

Further genes annotated to more specific terms (10):
A0A1D5QGH4 GRIP1 GRIP2 LRRC7 NSG1 RAB7A SNAP23 SORL1 VPS13B VPS35

GO term: endocytic recycling
The directed movement of membrane-bounded vesicles from endosomes back to the plasma membrane, a trafficking pathway that promotes the recycling of internalized transmembrane proteins.
Identifier: GO:0032456
Synonyms: retrograde transport, endosome to plasma membrane
Parent terms: is a endosomal transport; is a vesicle-mediated transport to the plasma membrane
Child terms with annotated genes: slow endocytic recycling (2); endosome to plasma membrane protein transport (11)
